# 4-Aminobiphenyl

Organism: Homo sapiens
Source: DSigDB
Evidence: ChEMBL activity

Targets (1):
- CYP3A4 (cytochrome P450 family 3 subfamily A member 4): Potency 12589.3 nM
